Disease: Steroid Sulfatase Deficiency Disease
Species: Homo sapiens
Database: DisGeNET, all sources
UMLS: C2717836
Class: Disease or Syndrome

Score 0.3 or more (1):
- STS (steroid sulfatase)

Score 0.1 to 0.3 (2):
MDM2, TP53

Score below 0.1, mostly text-mined (178):
EGFR AKT1 SMUG1 CDKN2A CRP PDGFRA PTEN TNF VEGFA CD274 BRCA1 HIF1A IGF1 ABCB1 PARP1 BCL2 CD44 CHEK1 CTNNB1 EGF EWSR1 FLG KDR KIT MLH1
MMP9 ABCC1 MSH2 SERPINE1 PDCD1 PECAM1 VIM RASSF1 HEATR3 ALB ALK ANXA5 ATF1 BMP2 BRAF BRCA2 CA9 CASP3 CD8A MS4A1 CD47 CD68 CDK1 CDC25C COL11A2
CSF2 CSPG4 GADD45A TIMM8A DHCR7 DMD ELANE EPAS1 STOM EPHB2 EPHB4 ERBB2 ERCC1 ERCC2 ERCC5 PTK2B FGFR1 FOS MTOR GSTA1 HCCS CFH HPGD HRAS HSPB1
HSPB2 HTC2 IRF8 IGF2 IL1B IL6 ANOS1 LAG3 LAMB1 LGALS1 MDM4 MGMT MITF MKI67 MMP2 MRC1 MTAP MUC1 MYC NME1 NRAS PEBP1 SERPINA5 ABCB4 PIK3CA
PIK3CB PIK3CD PIK3CG PIK3R2 PLAGL1 POLD1 PRKCB MAPK1 MAPK8 RARA RASGRF1 CCL2 CCL7 CX3CL1 SMARCB1 SPP1 SSX2 SS18 STAR STAT3 TERT TGFB1 TGM1 THBD TIMP1
TIMP2 TOP2A TST TYMS VEGFC EZR VIP WNT5A FOSL1 HMGA2 MLRL LGR5 TNFSF10 FBP2 CREG1 CFLAR PROM1 HSPB3 PCLAF GAB2 TACC3 HPSE RAB40B CHEK2 TBC1D9
MAPK8IP2 HPGDS SETD2 FOXP3 UBASH3A MIEF1 KRT20 PIWIL2 DEPDC1B MIB1 HIF3A RTN4R IL33 PRIMA1 LPP-AS2 MIRLET7I MIR152 MIR210 MIR215 MIR34B MIR429 PRB2 SSX2B MIR1226 PSC
EMSLR LOC110806263 H3P10
